Set: Colon HDC-111 PDB:201056 HDC-111 CRC65
Species: Homo sapiens
Database: Enrichr library ProteomicsDB 2020
Set type: proteins with high abundance in a cell line or tissue by mass spectrometry
Resource: https://www.proteomicsdb.org/

Genes (503):
RIPK3, SLC41A3, PLXNB2, EFNB2, EPB41L1, GALNT12, CEACAM1, P4HA1, JMJD7, LIMA1, ACP6, RMDN2, TEP1, GIPC1, PICK1, SSH3, TCEA3, ALDH2, ITFG1, CAPNS1, CBFA2T2, ANKRD54, STARD13, PHYH, MYO7B,
SGSM3, BCL2L15, TMEM165, ARHGEF10L, PLCD3, TSPAN8, TRIM29, CTNND1, IFT57, UXS1, SLC9A1, SRI, OASL, ALDOA, RABAC1, SREBF2, ANKS4B, DCAF6, RPS6KC1, KLF5, ALG9, SH3RF1, LAD1, ARHGAP21, ICA1,
WLS, USP54, PGK1, SPRYD7, REEP4, RFFL, RHPN2, BAIAP2L1, FCER1G, LAMA5, DDAH1, SLC67A1, TTC21B, HTATIP2, NPEPL1, SDC4, PKN2, GCAT, MARK2, SERPINB5, EXPH5, AKAP10, ACSS2, C1GALT1C1, ITGB8,
MANBA, DNM2, OSTF1, PKIB, EVPL, PAFAH1B2, SSH2, ACOX1, TXNDC17, FLRT3, S100A6, GCHFR, MAGI3, LRRC1, BSPRY, GALNT5, PLEKHA1, SCAMP2, FAM114A1, CHCHD10, SERPINB1, ERO1A, SENP6, TST, BNIP3L,
ELOVL1, ATP7A, S100P, TMEM134, TMEM164, CBR1, PLS1, PSD3, USH1C, CLMN, ERMP1, CTTN, EXOC3, PLBD1, ARHGEF12, MBOAT1, PDE4DIP, PYCR3, DYNC1I1, HID1, WDFY3, ASL, GIPC2, PACS2, ARHGAP12,
RAB6A, CDK18, GPR180, GRAMD4, ACOT11, TBC1D9B, CD2AP, LDLR, KIAA0319L, STAP2, HPGD, EPHB3, SLC35A3, NAB1, REST, AKR1B10, GAN, HEPH, CAT, RAB20, S100A11, WDR45, ACTR2, FAAH, PNPO,
TSLIG3C, CUX1, GAB1, DHRS3, SPINT1, MGAT4B, IRS1, DOCK9, ANXA11, SEPTIN8, PLEKHA6, EPS8L3, DGKQ, LGALS3, COBLL1, EHHADH, MKRN1, DCBLD2, SEL1L3, SULT1A3, COBL, AKR7A3, CMTM4, GPA33, BTD,
VIL1, PPP3CA, GOLGA4, KCNN4, TMEM128, TINAGL1, SERPINB6, DPY19L1, CANT1, MYH14, CLDN3, HGD, LIN54, LARP6, NBEAL1, ENTPD5, SNX14, STBD1, SPINT2, SPRR1B, PLXNB1, HEBP2, WASL, CTNNA1, PRR15L,
PAK1, ERGIC1, WIPF2, MTUS1, GALNT3, SFXN5, SLC27A2, NEK3, DIAPH2, EPHA1, BCAS1, RNF170, COA5, TPCN1, BARD1, STIM2, CHMP4B, EI24, ARFIP1, MYO6, NHERF1, TSPAN13, FUT4, AHR, ARHGEF16,
ATP9A, TYW1, C8orf82, ALDOC, SOWAHC, S100A16, FOXJ3, PIGG, WFS1, SPCS1, CCDC33, LMO7, PLXNA2, SLC12A2, TMEM135, KCTD9, MB21D2, SAR1B, ETHE1, ARHGAP32, GFPT1, PTPRK, TMEM115, LGALS4, MAPK7,
SORL1, CNNM4, BIRC2, KDM6A, REPS2, PCMTD1, CCDC82, PDZD8, SYTL2, KIAA1671, GTF2IRD1, PDZD11, CDCP1, SNX7, ETFB, ZDHHC3, GSTP1, TACC2, SNX9, MSLN, HDHD3, FAAP100, AGAP1, GALC, ADAM9,
ADAP1, ARFGEF3, GDPD3, ITGB6, HSD17B2, PIK3C2B, ALG8, ANXA4, ELF3, OPLAH, ANKRD22, MAP3K2, GALNT4, GLS2, CGREF1, ST14, ACBD5, PCBD1, TSPAN1, TMSB10, AGPAT2, NDEL1, P4HTM, ALDH3A1, AK1,
TMT1B, ABCC3, FLNB, GCC2, MPST, MPZL2, ANO1, TJP2, TMEM102, DYNC1LI2, ZBTB2, SACK1B, GDPGP1, ATP8B1, NHSL3, ZNF629, FARP2, CD63, CHMP4C, PCDH1, ARHGAP27, AFAP1L2, CMBL, DECR2, CAMSAP3,
GMDS, PPP1R13B, RASAL1, CRYL1, COL17A1, DGAT1, KIAA1217, GNPTAB, CDC42BPB, PHLDA1, ASAP2, CASZ1, C6orf132, REEP3, SEC14L2, PPM1L, TM9SF4, EXOC6, IRF2BP2, SCP2, NAPRT, CLINT1, PLEKHA5, ITPR3, CAPN5,
B4GALT4, KRT20, PEX6, SDCBP2, TMEM123, ZFP36L2, LPCAT4, CAPG, POF1B, HNMT, FCHO2, MTMR10, MYO15B, MYO1A, SEC22A, DHX32, LZTFL1, TSC22D1, ATP1B1, ZNF703, TRIOBP, MDK, TANC1, MFSD6, ASB9,
SULT2B1, S100A14, ANTXR2, COXFA4L3, EML4, LGALS3BP, C1orf116, ARHGEF5, PLCB3, EBAG9, GMPR2, PRR15, DAB2IP, BKGD, CLDN4, SFT2D3, TUFT1, ELMO3, ESYT2, PLEKHA7, KIF13B, ATAD5, PPP2R2A, ACAA1, TJP3,
SACK1H, NDRG2, TAB2, SCIN, ACY1, BCOR, NCKAP1, CEACAM5, SETD5, FBXO11, SH2D4A, TTC38, MANBAL, VPS28, SLK, NGEF, RGL2, DDR1, CDH17, ESRP2, PLEK2, ARAP2, TCF7L2, ARHGEF35, DLG3,
CDC42BPG, GSKIP, SEMA4B, MVP, GLB1L2, CDH1, ANXA13, CSTB, PAFAH2, ARHGAP26, ABCD4, LCLAT1, DOCK6, CYB5R2, PDYN, ITGA6, ECM1, SARAF, TPD52, SIAE, RAB11A, TAPT1, FMN1, ALDH3B1, ST3GAL4,
KLC4, CMPK1, ACP3, TRIM2, CDC42EP4, GET1, TMCC1, ELMOD2, RAP1GAP, NR2F6, ACSL5, MET, VPS37B, TMEM59, ARHGAP39, CDS1, RAB25, TM9SF3, CA9, CDR2L, PDXDC1, MAPK13, UBE2B, LPIN1, SDC1,
MICALL2, SH3PXD2A, MAPK8IP3, ADD3, LRP10, ZKSCAN1, DNAJC25, NDRG1, TP53I3, MST1R, POLI, PPP1R1B, EPN2, QSOX1, ALDH1L1, TMEM41B, HMGCS2, PTRHD1, SCEL, PARP4, ADAT1, IGFBP2, EPS8L1, GALNT7, FRK,
LPCAT2, ITGB4, AGR2
